# cell dedifferentiation

Organism: Macaca mulatta
Source: Gene Ontology annotations
Aspect: biological process
Evidence codes: IEA electronic annotation

The process in which a specialized cell loses the structural or functional features that characterize it in the mature organism, or some other relatively stable phase of the organism's life history. Under certain conditions, these cells can revert back to the features of the stem cells that were their ancestors.

Genes annotated directly (3):
- FEZF2 (FEZ family zinc finger 2): involved in, IEA
- FEZF1 (FEZ family zinc finger 1): involved in, IEA
- CDK6 (cyclin dependent kinase 6): involved in, IEA

Identifier: GO:0043697
Parent terms: is a dedifferentiation; is a cellular developmental process
